GOBP_POSITIVE_REGULATION_OF_DENDRITIC_SPINE_DEVELOPMENT
Homo sapiens, MSigDB 2026.2.Hs, GO biological process

positive regulation of dendritic spine development

Exact source: GO:0060999

Members (38):
C21orf91 IL1RAPL1 SLC30A1 NLGN2 FMR1 GPRASP3 NLGN1 CPEB3 DHX36 DBN1 IL2 CAPRIN2 EPHB2 SHANK1 BAIAP2 ARMCX5-GPRASP2 PTPRD CAMK1 LRP8 CAMK2B CUX2 PAFAH1B1 STAU2 NEURL1 SHANK3
ITSN1 CFL1 MAPRE3 EEF2K APOE RELN CAPRIN1 DLG5 ZMYND8 PSEN1 FOXO6 LLPH LPAR1
